GO term: oxidoreductase activity, acting on NAD(P)H
Species: Canis lupus familiaris
Database: Gene Ontology annotations
Description: Catalysis of an oxidation-reduction (redox) reaction in which NADH or NADPH acts as a hydrogen or electron donor and reduces a hydrogen or electron acceptor.
Identifier: GO:0016651
Parent terms: is a oxidoreductase activity
Child terms with annotated genes: NADH dehydrogenase activity (22); NADPH dehydrogenase activity (9); oxidoreductase activity, acting on NAD(P)H, heme protein as acceptor (9); oxidoreductase activity, acting on NAD(P)H, quinone or similar compound as acceptor (28); oxidoreductase activity, acting on NAD(P)H, oxygen as acceptor (13)
Aspect: molecular function
Evidence codes: IBA biological aspect of ancestor; IEA electronic annotation

Genes annotated directly (1):
- RNLS (renalase, FAD dependent amine oxidase): enables, IEA; IBA

Genes annotated directly: enables, IEA (10):
NDUFS1 NDUFS8 NDUFS3 AIFM1 NDOR1 NDUFS2 A0A8I3NVJ4 MIOX TP53I3 ND4L

Further genes annotated to more specific terms (45):
NDUFB7, POR, ND1, A0A8I3NNC7, CYB5R2, NDUFV1, FMO5, NDUFA9, A0A8I3PN41, NQO2, CYB5R3, DCXR, NQO1, DUOX2, CYBA, NDUFV2, ENOX1, COX15, CBR4, ADH4, VAT1, NDUFS7, PYROXD1, MTRR, CYB5R1,
ND5, A0A8I3PE35, CYB5R5, NDUFA10, NOX4, NOX1, ND3, MICAL1, NOX3, ND4, CBR3, CYBB, ND2, CRYZ, DUOX1, ND6, VAT1L, NOX5, NCF2, CYB5R4
